BLOC-1 complex
Canis lupus familiaris, Gene Ontology annotations

A protein complex required for the biogenesis of specialized organelles of the endosomal-lysosomal system, such as melanosomes and platelet dense granules. Many of the protein subunits are conserved between mouse and human; the mouse complex contains the Pallidin, Muted, Cappuccino, Dysbindin, Snapin, BLOS1, BLOS2, AND BLOS3 proteins.

Identifier: GO:0031083
Parent terms: is a BLOC complex
Aspect: cellular component
Evidence codes: IBA biological aspect of ancestor; IEA electronic annotation

Genes annotated directly (6):
- A0A8I3SA99: part of, IEA
- BLOC1S1 (biogenesis of lysosomal organelles complex 1 subunit 1): part of, IEA; IBA
- BLOC1S5 (biogenesis of lysosomal organelles complex 1 subunit 5): part of, IEA
- SNAPIN (SNAP associated protein): part of, IEA; IBA
- STX12 (syntaxin 12): colocalizes with, IEA
- WASHC4 (WASH complex subunit 4): colocalizes with, IEA

Genes annotated directly: part of, IBA; IEA (4):
- DTNBP1 (dystrobrevin binding protein 1)
- BLOC1S4 (biogenesis of lysosomal organelles complex 1 subunit 4)
- BLOC1S3 (biogenesis of lysosomal organelles complex 1 subunit 3)
- BLOC1S2 (biogenesis of lysosomal organelles complex 1 subunit 2)
